abnormal pyramidal decussation morphology
Mus musculus, Mouse Genome Informatics, Mammalian Phenotype annotations of single-gene genotypes

any structural anomaly of the bundles of pyramidal fibers that intercross obliquely over the midline at the lower border region of the medulla oblongata

Identifier: MP:0009681
Synonyms: abnormal decussation of pyramids; abnormal motor decussation morphology
Parent terms: is a abnormal medulla oblongata anterior median fissure morphology

Genes whose perturbation gives this phenotype (4):
- Ntn1 (netrin 1): Ntn1<Gt(ST629)Byg>/Ntn1<Gt(ST629)Byg> PMID:12451134
- Unc5c (unc-5 netrin receptor C): Unc5c<rcmTg(Ucp)1.23Kz>/Unc5c<rcmTg(Ucp)1.23Kz> PMID:12451134
- Dcc (DCC netrin 1 receptor): Dcc<kanga>/Dcc<kanga> PMID:12451134; Dcc<kanga>/Dcc<tm1Wbg> PMID:12451134
- Bhlhe22 (basic helix-loop-helix family, member e22): Bhlhe22<tm1Gan>/Bhlhe22<tm1Gan> PMID:18957218
